Organism: Bos taurus
Source: Gene Ontology annotations
Aspect: biological process
Evidence codes: IEA electronic annotation; ISS sequence or structural similarity

Genes annotated directly (1):
- WNT5A (Wnt family member 5A): involved in, ISS; IEA

Genes annotated directly: involved in, IEA (5):
CHD7, NEUROG1, FOXF2, PKD1, TIFAB

Further genes annotated to more specific terms (3):
LRP2, NIPBL, STRA6

GO term: genitalia development
The process whose specific outcome is the progression of the genitalia over time, from its formation to the mature structure.
Identifier: GO:0048806
Synonyms: genital development
Parent terms: is a animal organ development; is a reproductive structure development; part of sex differentiation
Child terms with annotated genes: female genitalia development (2); genitalia morphogenesis (3)
